adult hypophosphatasia
Rattus norvegicus, Alliance of Genome Resources disease annotations

A hypophosphatasia that has material basis in a heterozygous or compound heterozygous mutation of the ALPL gene on chromosome 1p36.12.

Identifier: DOID:0110913
Synonyms: mild hypophosphatasia
Parent terms: is a hypophosphatasia
Evidence codes: IEA electronic annotation

Associated genes (1):
- Alpl (alkaline phosphatase, biomineralization associated): implicated via orthology, IEA based on ALPL (Hsa), Alpl (Mmu)
